type B pancreatic cell proliferation
Bos taurus, Gene Ontology annotations

The multiplication or reproduction of pancreatic B cells, resulting in the expansion of an pancreatic B cell population. Pancreatic B cell are cells of the pancreas that secrete insulin.

Identifier: GO:0044342
Synonyms: pancreatic B cell proliferation; pancreatic beta cell proliferation
Parent terms: is a epithelial cell proliferation
Aspect: biological process
Evidence codes: ISS sequence or structural similarity

Genes annotated directly (1):
- BGLAP (bone gamma-carboxyglutamate protein): involved in, ISS
